thymus epithelium morphogenesis
Rattus norvegicus, Gene Ontology annotations

The process in which the thymus epithelium is generated and organized.

Identifier: GO:0097536
Synonyms: thymic epithelium morphogenesis
Parent terms: is a morphogenesis of an epithelium; part of thymus development
Aspect: biological process
Evidence codes: IBA biological aspect of ancestor; IEA electronic annotation; ISO sequence orthology

Genes annotated directly (2):
- Aire (autoimmune regulator): involved in, IBA; IEA; ISO
- Foxn1 (forkhead box N1): involved in, IEA; ISO
